# APE1

Organism: Saccharomyces cerevisiae
Source: YeastEnrichr library PPI Hubs BioGRID 2018
Set type: interaction partners of the named gene

Genes (54):
ADY3, AMS1, APE1, APE4, APL3, ATG1, ATG11, ATG19, ATG34, ATG8, ATG9, BIK1, CCR4, CDC14, CLG1, COQ9, CPR1, CRM1, CTR9, DHH1, DLD3, GCD7, HHT1, HMG2, HRR25,
HTB1, IDH2, MIL1, MMS22, MRK1, MTW1, MXR2, NAB2, PCL6, PEX7, PHO80, PTC7, PUF3, RPN11, SBP1, SEC24, SPT16, SRP1, SSB1, SSB2, SWC7, TEM1, TFB1, TFS1, TRS130,
UBC, VMA4, YAF9, YPK2
